Immune cell, Epithelium
Homo sapiens, CellMarker 2.0

Cell Ontology: CL:0000738
Papers: SARS-CoV-2 activates lung epithelial cell proinflammatory signaling and leads to immune dysregulation in COVID-19 patients. EBioMedicine 2021 (PMID 34311326)
Tissue: Epithelium
Condition: normal

Marker genes (1):
- PTPRC (protein tyrosine phosphatase receptor type C): experiment (PMID 34311326)
